microRNA set: CHD9
Species: Homo sapiens
Database: miEAA, miRTarBase mature

microRNAs (47):
- hsa-miR-376a-2-5p
- hsa-miR-22-3p
- hsa-miR-181d-5p
- hsa-miR-181b-5p
- hsa-miR-34b-3p
- hsa-miR-4663
- hsa-miR-210-3p
- hsa-miR-6809-3p
- hsa-miR-181c-5p
- hsa-miR-7154-5p
- hsa-miR-4639-3p
- hsa-miR-627-3p
- hsa-miR-548c-3p
- hsa-miR-8077
- hsa-miR-342-3p
- hsa-miR-519d-3p
- hsa-miR-139-5p
- hsa-miR-6833-3p
- hsa-miR-26b-5p
- hsa-miR-93-5p
- hsa-miR-6794-3p
- hsa-miR-433-3p
- hsa-miR-4262
- hsa-miR-181a-5p
- hsa-miR-1193
- hsa-miR-17-5p
- hsa-miR-20a-5p
- hsa-miR-3171
- hsa-miR-2052
- hsa-miR-155-5p
- hsa-miR-628-5p
- hsa-miR-3686
- hsa-miR-7-5p
- hsa-miR-20b-5p
- hsa-miR-19a-3p
- hsa-miR-944
- hsa-miR-4682
- hsa-miR-6873-3p
- hsa-miR-3935
- hsa-miR-3163
- hsa-miR-664a-3p
- hsa-miR-106b-5p
- hsa-miR-19b-3p
- hsa-miR-4768-5p
- hsa-miR-376a-5p
- hsa-let-7e-5p
- hsa-miR-3668
